Organism: Homo sapiens
Source: Gene Ontology annotations
Aspect: biological process
Evidence codes: IDA direct assay

Genes annotated directly (1):
- ABCB10 (ATP binding cassette subfamily B member 10): involved in, IDA (has input biliverdin) PMID:34011630

GO term: export from the mitochondrion
The directed movement of substances from the mitochondrion to the cytosol.
Identifier: GO:0170037
Parent terms: is a mitochondrial transmembrane transport
